Organism: Mus musculus
Source: miEAA, miRTarBase mature

microRNAs (5):
mmu-miR-706, mmu-miR-339-5p, mmu-miR-10b-5p, mmu-miR-3082-5p, mmu-miR-10a-5p

microRNA set: Nsl1
